# multimeric ribonuclease P complex

Organism: Aspergillus nidulans FGSC A4
Source: Gene Ontology annotations
Aspect: cellular component
Evidence codes: IBA biological aspect of ancestor

A ribonuclease P complex that generally contains a single RNA molecule and several protein molecules. Examples of this complex are found in Archaeal species.

Genes annotated directly (2):
- ANIA_02437 (Rpp14/Pop5 family protein): part of, IBA
- ANIA_03652 (ribonuclease P protein subunit p40): part of, IBA

Further genes annotated to more specific terms (4):
- ANIA_01486 (ribonuclease P subunit p30 family protein)
- ANIA_02252 (uncharacterized protein)
- ANIA_04631 (ribonuclease P subunit p20 family protein)
- ANIA_06088 (uncharacterized protein)

Identifier: GO:0030681
Synonyms: multimeric RNase P complex
Parent terms: is a ribonuclease P complex
Child terms with annotated genes: nucleolar ribonuclease P complex (4)
